# MP:0004597 increased susceptibility to noise-induced hearing loss

Organism: Mus musculus
Source: Enrichr library MGI Mammalian Phenotype 2017
Set type: genes associated with a phenotype

Genes (12):
Grid1, Atp2b2, Usp53, Sod1, Cdh23, Oprl1, Slc1a3, Dmd, Trpv4, Nfkb1, Kcnma1, Gjc3
